microRNA set: GO0003148 outflow tract septum morphogenesis
Species: Rattus norvegicus
Database: miEAA, miRWalk GO mature

microRNAs (2):
rno-miR-494-3p, rno-miR-31a-5p
